# second polar body

Organism: Mus musculus
Source: Alliance of Genome Resources curated wild-type expression
Aspect: anatomical structure

Genes expressed here (15):
- Cacna1c (calcium channel, voltage-dependent, L type, alpha 1C subunit): (TS02, immunohistochemistry) PMID:12606379
- Cdh1 (cadherin 1): (TS02, immunohistochemistry) PMID:10775650
- Crebrf (CREB3 regulatory factor): (TS03, immunohistochemistry) PMID:23400243; (TS02, immunohistochemistry) PMID:23400243; 1 more
- Cttn (cortactin): (TS01, immunohistochemistry) PMID:20004659
- Gnai1 (G protein subunit alpha i1): (TS01, immunohistochemistry) PMID:26062014
- Gnai2 (G protein subunit alpha i2): (TS01, immunohistochemistry) PMID:26062014
- Gpsm2 (G-protein signalling modulator 2 (AGS3-like, C. elegans)): (TS01, immunohistochemistry) PMID:26062014
- H1f8 (H1.8 linker histone): (TS02, immunohistochemistry) PMID:11171391; (TS01, immunohistochemistry) PMID:11171391; 1 more
- Hspa9 (heat shock protein family A (Hsp70) member 9): (TS01, immunohistochemistry) PMID:7577442
- Itga6 (integrin alpha 6): (TS02, immunohistochemistry) PMID:8081870
- Ldhc (lactate dehydrogenase C): (TS02, immunohistochemistry) PMID:16582413
- Lep (leptin): (TS01, immunohistochemistry) PMID:9464852; (TS02, immunohistochemistry) PMID:9464852
- Pard6a (par-6 family cell polarity regulator alpha): (TS01, immunohistochemistry) PMID:15028215
- Ric8a (RIC8 guanine nucleotide exchange factor A): (TS01, immunohistochemistry) PMID:26062014
- Stat3 (signal transducer and activator of transcription 3): (TS03, immunohistochemistry) PMID:9464852; (TS01, immunohistochemistry) PMID:9464852

Identifier: EMAPA:16034
Parent terms: is a polar body; part of 1-cell stage conceptus; part of 2-cell stage conceptus; part of 4-cell stage conceptus; part of 8-cell stage conceptus; part of morula-stage conceptus; part of blastocyst-stage conceptus; part of 4-8 cell stage conceptus
